# grk6

Organism: Homo sapiens
Source: Harmonizome dataset GeneRIF Biological Term Annotations
Set type: biological term
Association: gene-biological term associations from literature-supported statements describing functions of genes
Measurement: association by literature curation

G protein-coupled receptor kinase 6. This gene encodes a member of the guanine nucleotide-binding protein (G protein)-coupled receptor kinase subfamily of the Ser/Thr protein kinase family. The protein phosphorylates the activated forms of G protein-coupled receptors thus initiating their deactivation. Several transcript variants encoding different isoforms have been described for this gene. [provided by RefSeq, Jul 2008] (NCBI Entrez Gene Database, 2870)

Genes (13):
- GRK2 (G protein-coupled receptor kinase 2)
- ARRB2 (arrestin beta 2)
- GRK6 (G protein-coupled receptor kinase 6)
- HSP90AA1 (heat shock protein 90 alpha family class A member 1)
- MC1R (melanocortin 1 receptor)
- GPSM1 (G protein signaling modulator 1)
- ADRB2 (adrenoceptor beta 2)
- KCNIP3 (potassium voltage-gated channel interacting protein 3)
- CHRM3 (cholinergic receptor muscarinic 3)
- CXCR2 (C-X-C motif chemokine receptor 2)
- IGF1R (insulin like growth factor 1 receptor)
- CXCR4 (C-X-C motif chemokine receptor 4)
- SNCA (synuclein alpha)
